Organism: Danio rerio
Source: Alliance of Genome Resources disease annotations
Evidence codes: IEA electronic annotation

Associated genes (1):
- terb2 (telomere repeat binding bouquet formation protein 2): implicated via orthology, IEA based on TERB2 (Hsa)

Disease: spermatogenic failure 59
A spermatogenic failure that is characterized by male infertility due to nonobstructive azoospermia that has material basis in homozygous or compound heterozygous mutation in the TERB2 gene on chromosome 15q21.1.
Identifier: DOID:0112357
Synonyms: SPGF59
Parent terms: is a autosomal recessive disease; is a spermatogenic failure; is a azoospermia
